Organism: Xenopus laevis
Source: Alliance of Genome Resources disease annotations
Evidence codes: IEA electronic annotation

Associated genes (1):
- sec23b.L (Sec23 homolog B, COPII coat complex component L homeolog): implicated via orthology, IEA based on SEC23B (Hsa)

Disease: congenital dyserythropoietic anemia type II
A congenital dyserythropoietic anemia characterized by mild to severe anemia, bi- and multinucleated erythroblasts in bone marrow, jaundice and splenomegaly and may lead to liver iron overload and gallstones that has material basis in homozygous or compound heterozygous mutation in the SEC23B gene on chromosome 20p11.23.
Identifier: DOID:0111401
Synonyms: CDA II; CDAN2; CDA type 2; CDA type II; congenital dyserythropoietic anaemia type 2; congenital dyserythropoietic anaemia type II
Parent terms: is a autosomal recessive disease; is a congenital dyserythropoietic anemia
